Organism: Homo sapiens
Source: miEAA, MNDR precursor

microRNAs (365):
hsa-mir-144, hsa-mir-571, hsa-mir-212, hsa-mir-146a, hsa-mir-449b, hsa-mir-517a, hsa-mir-302d, hsa-mir-320e, hsa-mir-127, hsa-mir-1260a, hsa-mir-513c, hsa-mir-657, hsa-mir-339, hsa-mir-297, hsa-mir-378b, hsa-mir-142, hsa-mir-135b, hsa-mir-3163, hsa-mir-518b, hsa-mir-365a, hsa-mir-552, hsa-let-7i, hsa-mir-633, hsa-mir-488, hsa-mir-148a,
hsa-mir-599, hsa-mir-187, hsa-mir-374a, hsa-mir-624, hsa-mir-146b, hsa-mir-582, hsa-mir-595, hsa-mir-564, hsa-mir-519c, hsa-mir-452, hsa-mir-193b, hsa-mir-378g, hsa-mir-455, hsa-mir-323b, hsa-mir-655, hsa-mir-548c, hsa-mir-605, hsa-mir-483, hsa-mir-551a, hsa-mir-487b, hsa-mir-421, hsa-mir-542, hsa-mir-147a, hsa-mir-1236, hsa-mir-646,
hsa-mir-27b, hsa-mir-1296, hsa-mir-520f, hsa-mir-425, hsa-mir-381, hsa-mir-449c, hsa-mir-132, hsa-mir-454, hsa-mir-342, hsa-mir-637, hsa-mir-208b, hsa-mir-1301, hsa-mir-1297, hsa-mir-675, hsa-mir-92b, hsa-mir-513b, hsa-mir-1909, hsa-mir-326, hsa-mir-2861, hsa-mir-616, hsa-mir-30d, hsa-mir-30e, hsa-mir-125a, hsa-mir-548b, hsa-mir-217,
hsa-mir-942, hsa-mir-489, hsa-mir-4257, hsa-let-7g, hsa-mir-490, hsa-mir-130b, hsa-mir-1249, hsa-mir-323a, hsa-mir-208a, hsa-mir-718, hsa-mir-520d, hsa-mir-2110, hsa-mir-510, hsa-mir-335, hsa-mir-299, hsa-mir-590, hsa-mir-31, hsa-mir-181c, hsa-mir-619, hsa-mir-668, hsa-mir-141, hsa-mir-152, hsa-mir-378e, hsa-mir-570, hsa-mir-601,
hsa-mir-126, hsa-mir-215, hsa-mir-1256, hsa-mir-4306, hsa-mir-658, hsa-mir-195, hsa-mir-744, hsa-mir-32, hsa-mir-379, hsa-mir-583, hsa-mir-411, hsa-mir-874, hsa-mir-1234, hsa-mir-345, hsa-mir-518f, hsa-mir-518c, hsa-mir-642b, hsa-mir-593, hsa-mir-628, hsa-mir-34c, hsa-mir-520c, hsa-mir-26a-1, hsa-mir-130a, hsa-mir-647, hsa-mir-136,
hsa-mir-99b, hsa-mir-202, hsa-mir-503, hsa-mir-615, hsa-mir-224, hsa-mir-1469, hsa-mir-758, hsa-mir-214, hsa-mir-610, hsa-mir-1271, hsa-mir-34b, hsa-mir-640, hsa-mir-526b, hsa-let-7d, hsa-mir-384, hsa-mir-222, hsa-mir-589, hsa-mir-331, hsa-mir-374b, hsa-mir-20b, hsa-mir-3148, hsa-mir-638, hsa-mir-1229, hsa-mir-1286, hsa-mir-574,
hsa-mir-493, hsa-mir-612, hsa-mir-324, hsa-mir-1827, hsa-mir-182, hsa-mir-520h, hsa-mir-933, hsa-mir-23b, hsa-mir-223, hsa-mir-1471, hsa-mir-204, hsa-mir-365b, hsa-mir-1290, hsa-mir-1207, hsa-mir-451b, hsa-mir-196b, hsa-mir-423, hsa-mir-18b, hsa-mir-557, hsa-mir-1245b, hsa-mir-765, hsa-mir-10b, hsa-mir-519e, hsa-mir-659, hsa-mir-1231,
hsa-mir-760, hsa-mir-1228, hsa-mir-602, hsa-mir-134, hsa-mir-140, hsa-mir-378f, hsa-mir-769, hsa-mir-592, hsa-mir-561, hsa-mir-325, hsa-mir-93, hsa-mir-504, hsa-mir-520b, hsa-mir-507, hsa-mir-524, hsa-mir-485, hsa-mir-499a, hsa-mir-28, hsa-mir-300, hsa-mir-199b, hsa-mir-183, hsa-mir-499b, hsa-mir-520e, hsa-mir-3186, hsa-mir-544b,
hsa-mir-1266, hsa-mir-302e, hsa-mir-938, hsa-mir-1915, hsa-mir-671, hsa-mir-491, hsa-mir-1305, hsa-mir-650, hsa-mir-211, hsa-mir-30b, hsa-mir-1323, hsa-mir-33a, hsa-mir-192, hsa-mir-378h, hsa-mir-502, hsa-mir-944, hsa-mir-569, hsa-mir-147b, hsa-mir-301b, hsa-mir-652, hsa-mir-363, hsa-mir-532, hsa-mir-527, hsa-mir-632, hsa-mir-506,
hsa-mir-885, hsa-mir-1245a, hsa-mir-1322, hsa-mir-375, hsa-mir-377, hsa-mir-708, hsa-mir-371a, hsa-mir-369, hsa-mir-1224, hsa-mir-432, hsa-mir-155, hsa-mir-372, hsa-mir-873, hsa-mir-711, hsa-mir-186, hsa-mir-382, hsa-mir-376b, hsa-mir-497, hsa-mir-584, hsa-mir-1247, hsa-mir-567, hsa-mir-370, hsa-mir-3151, hsa-mir-1179, hsa-mir-1293,
hsa-mir-522, hsa-mir-1287, hsa-mir-505, hsa-mir-424, hsa-mir-409, hsa-mir-3940, hsa-mir-1183, hsa-mir-523, hsa-mir-1275, hsa-mir-22, hsa-mir-660, hsa-mir-494, hsa-mir-575, hsa-mir-188, hsa-mir-500a, hsa-mir-520g, hsa-mir-1180, hsa-mir-410, hsa-mir-648, hsa-mir-1303, hsa-mir-193a, hsa-mir-367, hsa-mir-663a, hsa-mir-525, hsa-mir-642a,
hsa-mir-151a, hsa-mir-337, hsa-mir-361, hsa-mir-1202, hsa-mir-449a, hsa-mir-216a, hsa-mir-378c, hsa-mir-663b, hsa-mir-346, hsa-mir-431, hsa-mir-598, hsa-mir-298, hsa-mir-572, hsa-mir-517c, hsa-mir-501, hsa-mir-433, hsa-mir-362, hsa-mir-1246, hsa-mir-33b, hsa-mir-577, hsa-mir-205, hsa-mir-221, hsa-mir-498, hsa-mir-661, hsa-mir-500b,
hsa-mir-518e, hsa-mir-654, hsa-mir-340, hsa-mir-630, hsa-mir-539, hsa-mir-200c, hsa-mir-1181, hsa-mir-767, hsa-mir-922, hsa-mir-492, hsa-mir-448, hsa-mir-614, hsa-mir-26b, hsa-mir-484, hsa-mir-635, hsa-mir-151b, hsa-mir-629, hsa-mir-508, hsa-mir-636, hsa-mir-545, hsa-mir-611, hsa-mir-495, hsa-mir-519d, hsa-mir-596, hsa-mir-2355,
hsa-mir-625, hsa-mir-487a, hsa-mir-378i, hsa-mir-216b, hsa-mir-383, hsa-mir-450b, hsa-mir-100, hsa-mir-376c, hsa-mir-519b, hsa-mir-378a, hsa-mir-122, hsa-mir-154, hsa-mir-627, hsa-mir-622, hsa-mir-148b, hsa-mir-600, hsa-mir-190a, hsa-mir-296, hsa-mir-520a, hsa-mir-662, hsa-mir-29a, hsa-mir-1258, hsa-mir-935, hsa-mir-544a, hsa-mir-185,
hsa-mir-34a, hsa-mir-603, hsa-mir-641, hsa-mir-766, hsa-mir-30a, hsa-mir-3196, hsa-mir-1299, hsa-mir-197, hsa-mir-1227, hsa-mir-302f, hsa-mir-511, hsa-mir-608, hsa-mir-190b, hsa-mir-451a, hsa-mir-1273c

microRNA set: Lymphoma non-hodgkin
